# PMC6423895-Table 5.XLSX-Potential HS-TF From prediction-Target Gene MAP3K14

Organism: Homo sapiens
Source: Enrichr library Rummagene kinases
Set type: gene sets mined from supplementary tables of open-access papers
Resource: https://rummagene.com/

Genes (19):
ADAMTS15 ATP2B4 BPTF COL4A1 DISC1 EMID1 FMOD HTRA1 ING1 INPP5K MBP MFSD11 NCOR2 OPTC PLA2G1B PRKAR1A RAB35 RFLNA SERPINB5

Study: PMC6423895
